# ZNF816 (zinc finger protein 816)

Organism: Homo sapiens
Source: ChEA3 tissue library, prostate
Content: genes co-expressed with the factor in samples of this tissue

Co-expressed genes (300):
ZNF845, ZNF550, SCAMP1, SLC30A5, ZNF137P, PRIM2, ANKRD62P1, PPP1R2, RP11-536C10.12, RP11-123K3.4, RP11-727A23.1, RP11-73B2.6, AC004381.8, MIPEPP3, ENDOU, ANKFN1, RP11-536C10.20, ZFP90, TBC1D26, RP11-77K12.5, RP11-369J21.13, XX-FW81066F1.2, TCP10L, MRPS31P4, RP11-141C7.5,
SPTLC1P1, RP11-453E17.3, RP5-937E21.8, WFIKKN2, RP11-903H12.5, REG3A, CTD-2649C14.1, RP11-586K12.13, ALPI, PGA5, ESRRAP2, RP11-403P17.5, IGKJ2, OR6E1P, IMPA1P1, BCRP7, TRGV1, RP11-605P22.1, PARP4P3, GLUD1P6, AC025263.3, RP11-340E6.1, RP11-433C9.3, MRPL35P3, PPP1R2P1,
DEFB109B, AC090774.2, RP11-795F19.5, RP11-15B24.3, SIGLEC22P, DEFB131A, CSH2, SMURF2P1, RP11-343C2.7, CTD-2313N18.7, RP11-506K19.1, CSH1, SIGLEC6, CTD-2547E10.6, RP11-402G3.5, FAM238A, RP11-215A19.2, AC055876.1, BMS1P3, TRGV5, RP11-192I24.1, BMS1P21, RP11-23J9.6, RP1-172N19.1, NRN1L,
AC093724.2, CLDN34, OR8T1P, RP11-303G3.6, RP11-382B18.5, HSFY2, EEF1DP2, ZCCHC18, RFPL1, AP005242.1, RP11-1221G12.2, VPS11, RAB40AL, AP002884.2, BPIFB9P, AC007228.8, TEX21P, ANTXRLP1, LINC00674, DRICH1, BMS1P7, TSSK2, RBMY2BP, AC010642.2, GOLGA8M,
RP11-145E5.5, PFN1P3, CTD-2285G11.1, AC073135.8, CICP6, RP11-407P15.1, FAM187B2P, AP000304.12, GS1-600G8.4, DEFB109D, RP4-614O4.11, GS1-124K5.8, ENPP7P3, RP11-403I13.4, RPL23AP51, GS1-114I9.3, FAM91A3P, RAB28P5, NME2P1, AC005779.2, RP4-809F18.1, AC016582.2, RP11-157L3.6, IL21, RP11-611O2.3,
RP11-64D22.5, LDC1P, SMIM2, REP15, ARSLP1, RP11-481L19.3, FAM74A3, TMEM247, AC093063.2, RP11-844P9.2, AC023908.1, LILRA4, OR2C3, RP11-17M15.2, IGKJ1, KLF17P2, ATE1OSP, LA16C-60G3.6, RP11-474N8.9, SYNJ2BP-COX16, SAA2-SAA4, RP13-228J13.10, TP53TG3D, RP11-402G3.3, RP11-508N22.9,
RP13-210D15.4, CSPG4P5, PIK3R6, RP11-342A23.1, RP11-100G15.10, OR9K1P, PTCHD3P1, C5orf67, RP13-33H18.1, ANKRD18CP, TRDC, FIGNL2, GOLGA2P2Y, RP11-697N18.3, AL365273.1, CYP4A26P, RP11-81A22.5, GS1-259H13.13, RP11-23J9.7, RP11-50E11.2, LGALS17A, IDSP1, YTHDF3, RP11-885B4.2, KIZ,
ADGRG3, MOXD2P, RP11-756A22.7, ATXN3L, FAM86FP, OR5BT1P, ENPP7P7, RP11-193F5.4, CTD-2666L21.1, RP11-98L5.5, FAM86KP, HCG27, RPSAP41, RP11-727A23.8, RP11-403F21.4, RP11-111F5.5, PPP1R2P4, UGT2A3, CTD-2104P17.1, TSSK1B, FBP2, OR7E101P, RP11-404P21.9, RP11-182J1.14, OR7E12P,
OR5E1P, CR848007.2, ZNF705A, ABHD16A, RP13-210D15.9, AC092835.2, CTXN2, RP11-104G3.2, RP11-346J10.2, MALRD1, SIGLEC17P, INHCAP, RP11-401E9.3, CICP4, RP3-370M22.8, MRPL42P4, RP11-343C2.9, PCBP2, UBE2Q2P11, PKD1L3, RP11-100G15.12, C3orf85, ABCB1, ZNF816-ZNF321P, KLRA1P,
GOLGA8O, ENPP7P1, PYY2, DMBT1, RPS4XP16, GPR79P, LGALS9DP, TCAF2P1, RP11-65B7.2, FGF10, UBE2Q2P6, PGBD4P3, CCDC33, OR2A1, PTP4A1P6, HMGN2P27, RP11-214K3.25, RNF186, RP11-236F9.2, IDI2, OR52V1P, LA16C-306E5.2, RP11-392E22.5, CTB-161M19.2, TEX12,
PTMAP3, RP1-37E16.12, DUXAP8, DASS-23B5.1, CHST4, ZBTB45P1, RP11-551L14.8, RP11-212P7.1, SPDYE18, ACKR5, RP5-1173I20.1, H1-12P, KRT18P12, NPM1P23, OR5BK1P, RP11-55J15.2, DEFB109A, RNASE4, RP11-529H20.3, RP11-69H7.2, RP11-1281K21.2, IFNG, CD99P1, LINC03124, GCSHP3,
CYP2G1P, CYP4F24P, CLCP1, RP11-330M2.4, OR52H2P, RP11-597A11.4, TSTD3P, ULK4P1, C14orf180, RP11-741G21.1, MTTP, SMIM10L2B, RP11-505K9.4, ADGRE1, BMS1P4, CDX1, TRGV4, ENPP7P2, CASP8AP2, CCL27, KRT8P47, ULK4P2, NCOR1P1, CAPN3, WASHC2FP
